Disease: hereditary sensory neuropathy type 1D
Species: Rattus norvegicus
Database: Rat Genome Database disease ontology annotations
Description: A hereditary sensory and autonomic neuropathy type 1 characterized by adult onset of a distal axonal sensory neuropathy affecting all modalities, often associated with distal ulceration and amputation as well as hyporeflexia, although some patients may show features suggesting upper neuron involvement that has material basis in heterozygous mutation in the ATL1 gene on chromosome 14q.
Identifier: DOID:0070156
Synonyms: hereditary sensory and autonomic neuropathy type 1D; hereditary sensory and autonomic neuropathy type ID; hereditary sensory neuropathy type ID; HSAN1D; HSN1D
Parent terms: is a hereditary sensory and autonomic neuropathy type 1
Evidence codes: ISO sequence orthology

Genes annotated directly (1):
- Atl1 (atlastin GTPase 1): ISO from OMIM; ISO from ClinVar PMID:16537571
